CIPEMASTAT
Homo sapiens, Probes & Drugs

Targets (9):
- ADAM17 (ADAM metallopeptidase domain 17): biochemical pActivity 6.64
- MMP1 (matrix metallopeptidase 1): inhibitor, modulator; biochemical pActivity 8.5
- MMP13 (matrix metallopeptidase 13): biochemical pActivity 8.5
- MMP14 (matrix metallopeptidase 14): biochemical pActivity 7.64
- MMP2 (matrix metallopeptidase 2): biochemical pActivity 6.81
- MMP3 (matrix metallopeptidase 3): biochemical pActivity 6.67
- MMP7 (matrix metallopeptidase 7): biochemical pActivity 7.73
- MMP8 (matrix metallopeptidase 8): modulator; biochemical pActivity 8.4
- MMP9 (matrix metallopeptidase 9): biochemical pActivity 7.24
